Gene list: PMC9992472-41467 2023 36735 MOESM6 ESM.xlsx-Early SOX11 Gene signature-Unnamed 1 SOX11
Species: Homo sapiens
Database: Enrichr library Rummagene transcription factors
Study: PMC9992472
Set type: gene sets mined from supplementary tables of open-access papers
Resource: https://rummagene.com/

Genes (54):
MDK ARL5B SMARCC1 BRD3 ZFHX2 GPR161 ZSCAN2 SESTD1 MAST1 NASP RAB11FIP4 FAM89B HDAC2 TBC1D16 CBX1 PPM1L PDE7A MAP1A TCF3 ZNF664 SNN RNF44 FNBP1L LDLRAD3 KRABD5
GPC2 CCDC77 FBXO21 BAZ1A HMGB3 NARF MEX3C FZD3 CCDC112 CAMKK2 CEP170 SMARCAD1 KDM1A LUC7L KANK2 PHF6 MRAS ZC4H2 RBFOX2 DBN1 CCNJ FAM117B IVNS1ABP CDK5R1 MYB
HILPDA CBX2 PBRM1 YTHDF2
